ZNF714 (zinc finger protein 714)
Homo sapiens, ChEA3 tissue library, all tissues

Content: genes co-expressed with the factor in samples of this tissue

Co-expressed genes (300):
ZNF431, CXADR, PTBP2, ZBTB8B, ZNF43, ZNF793, ZNF121, SRP9, RP11-307A17.2, MRPL42, ZNF738, ZNF675, CBX5, AGO3, ZNF814, ZNF8, EIF4E, ZNF713, TCF23, GLB1L3, ENAH, ORC4, RP5-1000K24.2, ZNF556, ZNF382,
FNBP1L, CEACAM22P, AP4S1, YWHAQP5, ZNF876P, RO60, NPFFR1, ZNF850, PAAF1, ZNF891, LINC02210, C17orf75, PCDHA4, FAM221A, XRCC2, NANOG, CTC-281F24.3, CCDC90B, MMS22L, CDKL5, ZNF724, KCNH7, ZNF519, OLA1P3, RNFT2,
ZBTB8A, USHBP1, C2orf92, TET1, MCF2L2, ZNF665, ASB3, NREP, HCAR1, JAKMIP2, ZNF286B, DNMT3A, HINFP, RP11-646I6.3, UBXN2A, MLLT11, TRIM73, ZNF726, SCAI, AP006285.1, AP006285.2, HTN1, MTF2, HELLS, ZNF100,
MGAT4C, ZNF430, TSLIG3C, ZNF253, OPRD1, PKD1L2, AFG2A, WNK3, P2RX5-TAX1BP3, AC016712.1, CATSPERG, ATAD5, ZNF397, RANBP17, C12orf76, ZNF674, MPLKIP, IZUMO2, ZNF383, CCDC122, WSB1, USP33, CA5A, CRYZL1, SUMO2,
AC156455.2, PDE6A, CFAP97D1, CENPK, RPAIN, TERF1, ZNF791, ELOVL6, PCDHA9, RP11-566K19.12, SLC35E3, RP11-153M7.3, ZNF626, BMPR1A, SSBP2, BCAS4, ZNF99, CSRP2, FAM227A, DRAXIN, RPGRIP1L, SKA1, C4orf36, CHEK2, XPNPEP3,
FZD3, KLHL23, RBM28, RPS6KA5, CRX, GDAP1, NAE1, PHIP, ZNF486, LRIG2, RP11-455G16.1, ZNF70, STMN1, RPAP2, MARCHF6, TRAPPC2, ABC7-42404400C24.1, ZNF785, CCDC150, ZNF273, C2orf81, ZNF568, PPP5D1P, TRIM59, CHAF1B,
PFN2, NYAP2, FBXO48, SLC25A16, PGAP1, ZNF826P, SHISA9, ODF2L, ZBTB25, SLC60A2, GJC1, CYSLTR1, ADGRD2, FGF13, LDHAL6CP, ZNF347, CYB5R5, MPV17L, HDIP1, ZNF605, SAG, ZNF286A, SANBR, SUZ12P1, ARHGAP28,
SFXN2, RCN2, CERS5, ZNF124, FOXL2NB, CYP27C1, WTIP, CRIPTO3, ZNF93, ZNF587, INTU, ASB18, UBE2V2, ZFP14, KLHL7, CTD-2554C21.2, RAD51D, KIAA0586, TMEM213, RP11-111M22.2, CHEK1, ZNF462, AC012454.4, HDAC2, LHFPL5,
PLEKHA5, ZNF566, AC009967.3, KB-1980E6.2, RIC3, PCLAF, TRMT10B, CROCCP3, CMB9-22P13.1, ZNF716, UNC79, CRYBB2P1, SPC25, AP003068.18, RP11-74M13.4, ZDHHC15, WDPCP, ZNHIT3, ZFP42, RP11-15G8.1, ZKSCAN3, USP49, ATRX, ZNF667, CENPL,
ZNF208, CACNB4, IFT22, ZNF677, ADAMTSL3, ETNK1, RIMKLB, DBT, CATSPERB, TSEN2, HNRNPDL, ZNF91, FBXO22, RBBP4, GINS1, NUGGC, SUGT1, ZNF883, SOX11, C15orf40, ZSCAN30, CCDC169, ADD2, KLHL33, SMAD2,
ZNF774, SLC9A4, AC073065.3, TUBA1A, GSTCD, OR7D2, CFAP92, METTL6, ZNF544, OLA1P2, NR6A1, TMEM212, RP11-77H9.1, ZNF445, AS3MT, ZNF730, MORN3, PTGR2, ZNF195, CFAP69, RP11-586D19.1, C1orf167, ZNF660, BEND3, CTD-2521M24.4,
IRAK1BP1, CEP43, ZNF283, ZNF471, ANKRD36B, WDR17, AP002962.1, CDKAL1, GRK4, AL365202.1, DNAJC18, CATSPER2, BRD3, MAP1B, ZNF233, PSMG4, AC110926.4, LRRC57, ZNF780B, KPNA5, HERC2P5, AASS, ZNF426, LA16C-431H6.6, TMEM266
